positive regulation of ossification
Xenopus laevis, Gene Ontology annotations

Any process that activates or increases the frequency, rate or extent of ossification, the formation of bone or of a bony substance or the conversion of fibrous tissue or of cartilage into bone or a bony substance.

Identifier: GO:0045778
Synonyms: positive regulation of bone biosynthesis; positive regulation of bone formation; up regulation of ossification; up-regulation of ossification; upregulation of ossification
Parent terms: is a regulation of ossification; is a positive regulation of multicellular organismal process
Regulates: positively regulates ossification
Aspect: biological process
Evidence codes: IEA electronic annotation

Genes annotated directly (1):
- bmpr2.S (bone morphogenetic protein receptor type II S homeolog): acts upstream of or within, IEA
